GO term: carnitine transmembrane transport
Species: Sus scrofa
Database: Gene Ontology annotations
Description: The directed movement of carnitine across a membrane.
Identifier: GO:1902603
Parent terms: is a carnitine transport; is a transmembrane transport
Child terms with annotated genes: (R)-carnitine transmembrane transport (3)
Aspect: biological process
Evidence codes: IBA biological aspect of ancestor; IEA electronic annotation

Genes annotated directly (1):
- SLC25A20 (solute carrier family 25 member 20): involved in, IBA

Genes annotated directly: involved in, IEA (5):
SLC22A4 SLC22A5 PDZK1 SLC22A16 SLC16A9

Further genes annotated to more specific terms (2):
SLC6A14 SLC22A1
